Organism: Homo sapiens
Source: Enrichr library GeDiPNet 2023
Set type: genes associated with a disease
Resource: http://gedipnet.bicnirrh.res.in/

Genes (307):
FANCA, NID1, OFD1, B4GAT1, CEP55, DNAJB13, EML1, PTCH2, FANCL, BUB1B, ODAD2, TRPV4, TSC2, POMT1, CENPF, CEP120, SPAG1, FGFR2, B3GALNT2, AHI1, ERCC4, MTM1, RSPH3, CREBBP, MC1R,
MKS1, CEP41, DNAH5, BRCA2, ERCC5, TMEM216, SIN3A, GPSM2, FGFR3, CCDC39, RNF125, B9D1, ZNHIT3, DAG1, TP53, MMACHC, CSPP1, DNAAF6, DNAAF19, CPLANE1, SHOC2, PDGFRB, RBPJ, DRC1, DNAI1,
NRAS, NPHP1, RXYLT1, ERCC3, CHD7, RSPH4A, PPP1CB, TREM2, IFT122, PALB2, SF3B4, GFAP, FRAS1, CTSK, HBA1, CRPPA, PTEN, SLX4, TUBB3, PIK3R2, ARL3, SOX2, RAD51C, VANGL2, GPC4,
TMEM138, PRKAR1A, FTO, TSC1, POR, GMPPB, PLOD1, CFAP43, DNAAF2, FBN1, BRCA1, GLI3, WASHC5, KATNIP, SMARCB1, DNAAF3, CNTNAP1, RAP1A, GP1BB, RNASEH2A, ERCC8, TMEM67, RPGRIP1L, LARGE1, CSF1R,
TMEM107, MAD2L2, TNFSF11, DNAH1, P4HB, VAC14, HBA2, TMEM237, MAP2K2, FKTN, ARHGAP31, GALC, ODAD1, EBP, IDS, SIK3, PMPCA, GAS2L2, POMT2, SUFU, IDUA, ERF, RSPO2, TYROBP, TBX15,
BRAF, HYDIN, FLNA, DNAAF11, GBA1, PDHA1, LRRC56, KIF1A, EOGT, DNAL1, LMBR1, AMER1, B3GAT3, NOTCH2, STK36, COL4A1, FKRP, KMT2D, COMT, EXOC3L2, TCIRG1, PORCN, B9D2, KIF7, RECQL4,
CLCN7, TBXT, FGFR1, LIG4, XRCC2, AP1S2, CILK1, PRDX1, POMGNT2, OSTM1, PEX19, ERCC6, CCL2, CFAP300, ZNF423, SUMF1, ARVCF, KRAS, SLC25A1, FANCC, FANCD2, HNRNPU, ZMYND10, FAM111A, DNAAF5,
ZIC3, RAD51, TMEM92, SLC17A5, POMGNT1, AKT3, FANCF, JMJD1C, DNAI2, GNAQ, WDR81, ESCO2, NF1, GPC3, TCTN1, PIK3CA, NF2, SEC24C, RFWD3, ODAD3, ZBTB20, CRB2, LAMB1, RREB1, NME8,
ARFGEF2, CCNO, TBX1, WNT3, TCTN2, PTCH1, FANCE, TMEM231, ARSB, PTDSS1, CCND2, SLC25A24, DRC4, B3GLCT, VANGL1, CHST3, DHCR24, CCDC22, DRC2, L1CAM, DLL4, ROGDI, FZD3, HYLS1, CTNNB1,
DMPK, HDAC6, NMNAT2, BRIP1, GUSB, FUZ, MCIDAS, COX7B, RAP1B, IFT43, CEP104, FANCM, UBE2T, MTOR, PIEZO2, THAS, RPGR, ARL13B, ZIC2, SEC24D, HCCS, FANCB, GLI2, DNAAF1, MED12,
FANCG, TNFRSF11A, POLR3A, VHL, DNAAF4, POMK, CEP290, CYP26C1, DHCR7, SLC13A5, RPGRIP1, NDUFB11, CC2D2A, KIF4A, PPP2R5D, FANCI, WDPCP, KDM6A, VSX1, CFAP298, CCDC40, SOX9, COL18A1, MUSK, BICD2,
NOTCH1, RSPH9, PDGFB, SLC29A3, ODAD4, DPH1, PYCR1, CCDC88C, FIG4, OGDH, INPP5E, B4GALT1, PIBF1, SMOC1, PLG, UFD1, BLTP1, MBTPS2, DOCK6, MFN2, ARMC9, SNX10, PPP2R1A, DNAH11, MAP2K1,
HRAS, NSUN2, RSPH1, FLVCR2, KIAA0586, HIRA, ERCC2

Gene set: Hydrocephalus
